# ETS1 (ETS proto-oncogene 1, transcription factor) (part 6 of 8)

Organism: Homo sapiens
Source: UniBind robust binding sites
Method: ChIP-seq peaks with a well-placed motif match, within 1000 bases of a transcription start site; from most of the collection's experiments

Genes with a site, most supported first, continued:
TAF4B, KCTD1, MIR924HG, SETBP1, SETBP1-DT, EPG5, LOC100422497, PIAS2, ENSG00000279366, ENSG00000286583, MIR4744, DYM, LINC01929, MIR4529, ATP8B1, ENSG00000224367, RNF152, ENSG00000264845, LOC100421257, NETO1, ENSG00000263958, AC027575.2, AC010641.2, MADCAM1, CNN2,
ABCA7, GPX4, PCSK4, ATP8B3, DOT1L, ZNF555, HMG20B, TBXA2R, CACTIN-AS1, PIP5K1C, EBI3, SH3GL1, CHAF1A, FUT6, CRB3, SH2D3A, MCEMP1, CLEC4GP1, EVI5L, CERS4, AC022146.2, ENSG00000167774, RPS28, NDUFA7, ADAMTS10,
ANGPTL6, MRPL4, ICAM4, AP1M2, QTRT1, TMED1, C19orf38, ENSG00000267082, DOCK6, RAB3D, CCDC159, RGL3, ECSIT, ZNF833P, ZNF69, ZNF709, ENSG00000269755, MAN2B1, WDR83, TNPO2, AC018761.3, ZSWIM4, RFX1, AC022098.4, MISP3,
PTGER1, AKAP8L, MIR1470, KLF2, USHBP1, AC010463.3, ANO8, CCDC194, SLC27A1, B3GNT3, SLC5A5, RAB3A, AC005759.1, ELL, FKBP8, AC005253.1, CRTC1, GDF1, CERS1, ENSG00000259242, ZNF737, ZNF100, AC020905.1, AC005580.1, PDCD5,
ANKRD27, RGS9BP, RHPN2, PEPD, SCN1B, USF2, ENSG00000289845, RBM42, ETV2, ENSG00000280023, AD001527.1, COX7A1, ENSG00000267142, ZNF382, LINC01535, ACTN4, SIRT2, NFKBIB, SAMD4B, AC011445.2, AC118344.1, PCAT19, ERFL, SMG9, CEACAM22P,
ERCC2, FOSB, CCDC8, ENSG00000279161, TMEM160, C5AR2, PLA2G4C, KDELR1, FTL, KCNC3, SPIB, C19orf81, CLEC11A, ENSG00000283236, ZNF600, ZNF28, ZNF468, ZNF665, CACNG7, CACNG8, TMC4, EPS8L1, PPP1R12C, TNNT1, BRSK1,
ISOC2, LOC100419839, ZNF135, RNF225, ENSG00000269032, FAM110C, PXDN, COLEC11, ENSG00000230515, LINC01871, ENSG00000236790, AC093904.4, CYS1, LOC100506405, LPIN1, LOC105373436, MYCNOS, LINC00954, MATN3, ENSG00000224361, FKBP1B, PFN4, ENSG00000276087, DNMT3A, MAPRE3,
NRBP1, FOSL2, LBH, ENSG00000280154, GALNT14, LOC100271832, LTBP1, LINC01126, C1GALT1C1L, AC093833.1, LINC01121, RPL36AP14, KCNK12, STON1-GTF2A1L, STON1, CHAC2, REL, REL-DT, CCT4, EHBP1, EHBP1-AS1, LINC00309, LINC01890, PCYOX1, FIGLA,
VAX2, PAIP2B, DYSF, ENSG00000289615, AC012366.1, FBXO41, EGR4, ENSG00000204872, DGUOK-AS1, DCTN1, VAMP5, CYTOR, LOC105373496, CNNM3, ENSG00000289135, AC079447.1, C2orf15, AFF3, NMS, NPAS2, ENSG00000230140, LOC107985789, FHL2, UXS1, LIMS1-AS1,
MALL, BCL2L11, STEAP3, SCTR-AS1, MAP3K2, MAP3K2-DT, HS6ST1, MIR4784, ZEB2, RPRM, PKP4, ENSG00000289488, LINC02478, LINC01806, AC008063.2, SCN9A, ENSG00000214369, UBR3, GORASP2, SLC25A12, ENSG00000288958, LOC105373742, LNPK, HOXD4, HOXD3,
HOXD1, HAGLR, MIR7704, ENSG00000287149, PDE1A, ENSG00000286152, LOC105373780, SLC39A10, CFLAR-AS1, MPP4, PARD3B, ZDBF2, MIR7845, AC007879.2, ENSG00000229647, AC006994.2, ACADL, RPL5P8, PLCD4, PRKAG3, CRYBA2, NHEJ1, ABCB6, PTPRN, DNPEP,
DNPEP-AS1, EPHA4, MOGAT1, WDFY1, ENSG00000286239, ENSG00000289265, COL4A4, COL4A3, SLC16A14, AC017104.1, ENSG00000237126, NGEF, LOC101928881, ENSG00000289129, DGKD, LINC01891, SH3BP4, MIR6811, IFT54, RNPEPL1, PDYN-AS1, PTPRA, DDRGK1, AL109976.1, SPEF1,
CHGB, LRRN4, ENSG00000182621, MKKS, AL050403.2, JAG1, SNORD17, AL121761.1, LINC03125, AL390037.1, CST3, ENSG00000232200, ENSG00000279322, ABHD12, GINS1, ID1, ENSG00000289875, MIR3193, CCM2L, ENSG00000286311, DNMT3B, CBFA2T2, ACTL10, E2F1, PXMP4,
ACSS2, AL356652.1, RBM39, SLA2, SLC32A1, ACTR5, IFT52, Z98752.4, KCNK15, AL118522.1, WFDC10B, MIR3617, ZSWIM1, CTSA, NEURL2, LOC100131496, SULF2, PTGIS, PEDS1-UBE2V1, PEDS1, DOK5, AURKA, CSTF1, ZBP1, GNAS-AS1,
ENSG00000274491, ENSG00000275069, ZNF831, FAM217B, ENSG00000130703, SLCO4A1-AS1, SLC17A9, YTHDF1, PPDPF, GMEB2, MHENCR, LIME1, ZNF512B, SOX18, CXADR, APP, APP-DT, ADAMTS5, TMEM50B, DOP1B, RIPPLY3, AP001407.1, PSMG1, AF129408.1, B3GALT5,
BACE2, MIR3197, HSF2BP, RRP1B, AATBC, AGPAT3, SLC19A1, COL6A1, PRMT2, HDHD5, HDHD5-AS1, CECR3, SLC25A1, ENSG00000286367, GP1BB, GNB1L, RTL10, ENSG00000289960, RPL8P5, ARVCF, LINC01637, IGLV9-49, IGLV3-19, BCR, BCRP8,
SMARCB1, AL008721.2, GRK3, GRK3-AS1, ENSG00000230051, ZNRF3-AS1, OSM, CASTOR1, TBC1D10A, RNF215, ENSG00000249590, MTFP1, OSBP2, SELENOM, RNU6-28P, ENSG00000289873, RTCB, Z82244.2, APOL3, NCF4, ENSG00000287236, C1QTNF6, H1-0, TMEM184B-AS1, RN7SL704P,
CSNK1E, GTPBP1, EP300-AS1, SREBF2, ENSG00000184068, NDUFA6, NDUFA6-DT, LINC01315, BIK, PHF21B, AL008718.2, WNT7B, AL022328.3, MAPK12, CR559946.1, PPP6R2, KLHDC7B, ENSG00000251322, BRPF1, PRRT3-AS1, AC022007.1, TIMP4, RAF1, ENSG00000290072, TMEM40,
NUP210, HDAC11, HDAC11-AS1, ENSG00000290044, SLC6A6, ENSG00000249786, RARB, NEK10, AC099535.2, ENSG00000272282, ENSG00000287774, GLB1, TMPPE, ENSG00000289420, TRANK1, ITGA9-AS1, SCN5A, AC092058.1, MYRIP, ANO10, TCAIM, AC104187.1, KIAA1143, KIF15, ZDHHC3,
CCR1, CCR5, CCRL2, CCR5AS, ALS2CL, VPS26BP1, P4HTM, LOC124909376, HYAL3, NAA80, NPRL2, CYB561D2, ENSG00000272104, RBM15B, DUSP7, POC1A, PRKCD, CHDH, IL17RB, WNT5A, WNT5A-AS1, ERC2, AC119424.1, FAM3D-AS1, ADAMTS9-AS2,
ADAMTS9, MAGI1, LRIG1, FRMD4B, AC108690.1, LINC00506, MIR4795, ARL13B, RIOX2, AC026100.1, TMEM30CP, TRAT1, ZDHHC23, AC128687.2, STXBP5L, HEG1, SLC12A8, SNX4, PLXNA1, MCM2, GATA2, PLXND1, TMCC1-DT, FAM86HP, RYK,
ENSG00000240006, AMOTL2, AC096992.2, CEP70, TPT1P3, TFDP2, XRN1, AC093001.2, TM4SF18, GPR171, SETP11, AADACL2, ENSG00000239941, ENSG00000279305, LINC00880, PTX3, IL12A-AS1, C3orf80, HMGN2P26, MECOM, PRKCI, TMEM212, FNDC3B, GHSR, MIR7977,
KCNMB2, PEX5L, ENSG00000289435, SOX2, ENSG00000240063, MCF2L2, ABCC5-AS1, EPHB3, C3orf70, MIR548AQ, BCL6-AS1, FGF12-AS2, LOC102724877, HES1, PPP1R2, MELTF, ZNF876P, DGKQ, FAM53A, NSD2, FAM86EP, ENSG00000253917, MSX1, EVC2, ENSG00000288588,
WFS1, MRFAP1, SLC2A9, LINC01097, ENSG00000246095, FBXL5, ENSG00000251516, PCDH7, WDR19, ENSG00000249207, APBB2, LIMCH1, AC108050.1, SHISA3, ATP8A1, ENSG00000260519, ENSG00000250863, ATP10D, ENSG00000286294, FRYL, SGCB, SPATA18, AC111194.1, EPHA5, EPHA5-AS1,
ENSG00000248641, CXCL6, LOC101928893, TMEM150C, SCD5, COQ2, NKX6-1, ENSG00000289034, CCSER1, TSPAN5, ENSG00000260641, H2AZ1, ENSG00000245322, SGMS2, CYP2U1-AS1, CYP2U1, ENSG00000289869, AC097462.3, LOC101927259, ENSG00000251345, AC073429.1, SLC7A11-AS1, SLC7A11, ENSG00000250189, FREM3,
RN7SKP235, ANAPC10, ABCE1, ENSG00000285713, ENSG00000287292, GRIA2, TMEM144, KLHL2, MSMO1, PALLD, AC080188.1, LOC112268472, ING2-DT, ING2, ENSG00000279460, COPS3P1, LINC02982, ENSG00000271119, ENSG00000291055, MRPL36, NDUFS6, TENT4A, CFAP90, FBXL7, IL7R,
EGFLAM, LINC02104, ENSG00000289540, AC034238.2, GPX8, IL31RA, ELOVL7, ADAMTS6, ENSG00000248803, ENSG00000249085, ARHGEF28, GCNT4, JMY, LINC03195, NR2F1, MIR2277, ENSG00000287180, FAM81B, GLRX, ERAP2, STARD4, STARD4-AS1, NREP, CDO1, LVRN,
LOX, SNCAIP, SNX2, PPIC, ENSG00000249996, AC025465.1, ENSG00000250602, ISOC1, ENSG00000290020, AC063976.1, SLC22A5, MIR3936HG, TH2LCRR, SEPTIN8, C5orf15, TCF7, XTBD1, BRD8, KIF20A, EGR1, CD14, VTRNA1-2, PCDHB2, GNPDA1, NDFIP1,
ENSG00000249881, HMHB1, DPYSL3, ABLIM3, PCYOX1L, ENSG00000253618, MYOZ3, ENSG00000250309, ZNF300P1, SPARC, ADAM19, EBF1, LINC02202, AC091820.2, INSYN2B, RNA5SP200, STC2, HRH2, ARL10, PRR7, ENSG00000246334, ENSG00000248996, ZFP2, HMGB3P22, SCGB3A1,
BTNL9, SNORD96A, FOXC1, GMDS, GMDS-DT, SERPINB9, ENSG00000288840, ENSG00000219992, KU-MEL-3, CDYL-AS1, FARS2-AS2, NRN1, TFAP2A, SMIM13, ENSG00000285639, AL353152.2, MYLIP, GMPR, NHLRC1, LNC-LBCS, ENSG00000260455, H1-1, H2AC4, H2AC6, H2BC4,
ENSG00000291336, H1-3, H2AC11, MIR3143, H2AC12, LINC01012, ENSG00000217862, H2BC14, H2AC14, H1-5, NKAPL, ENSG00000286819, Z98745.2, GPX5, ENSG00000204709, HLA-F-AS1, ENSG00000227758, ENSG00000273340, LINC00243, PSORS1C2, CCHCR1, ENSG00000228432, HLA-B, AL671883.3, MICB,
MICB-DT, LST1, SNORD48, SNORD52, TAP1, HLA-DMA, ENSG00000248993, HLA-DPA1, HSD17B8, FKBP5, MAPK13, PIM1, TBC1D22B, TMEM217, TMEM217B, CMTR1, LRFN2, FOXP4, ENSG00000124593, FRS3, PRICKLE4, USP49, ENSG00000223946, ATP6V0CP3, NFKBIE,
DRC5, ADGRF5, LRRC1, LRRC1-DT, PHF3, ENSG00000230910, LOC127898563, SDHAF4, ENSG00000239626, COL12A1, RIPPLY2, AL139232.1, ENSG00000213204, CFAP206, ENSG00000218698, SLC35A1, CASP8AP2, RNU6-1106P, POPDC1, POPDC1-AS1, SOBP, ENSG00000230290, ENSG00000286691, SLC22A16, FYN-DT,
ENSG00000237234, ENSG00000226440, ENSG00000281613, COL10A1, TSPYL4, KPNA5, VGLL2, ENSG00000287253, HEY2-AS1, RSPO3, PTPRK, L3MBTL3, MOXD1, Z84486.1, PDE7B, MAP7-AS1, ENSG00000286646, ARFGEF3, TXLNB, LOC102723690, ENSG00000236822, PHACTR2, PLAGL1, SHPRH, UST,
IPCEF1, CNKSR3, LOC101928868, ENSG00000288520, ENSG00000220347, TMEM242, ENSG00000271040, MAP3K4, MAP3K4-AS1, LINC01558, PHF10, LINC03014, LINC03015, AC188617.2, COX19, SDK1, SDK1-AS1, ENSG00000287541, ZNF890P, ENSG00000188365, AC093620.1, ENSG00000273084, ZNF853, ENSG00000271526, TMEM106B,
LOC105375170, TMEM196, ITGB8-AS1, CDCA7L, RAPGEF5, ENSG00000105889, ENSG00000289109, RPS2P32, CYCS, NFE2L3, ENSG00000253552, HOXA6, HOXA7, EVX1-AS, AC004549.1, TRIL, ENSG00000225264, DPY19L2P3, LINC01176, ENSG00000281039, AC004691.1, FLJ20712, DPY19L2P1, ENSG00000226212, TRGV4,
INHBA, GLI3, BLVRA, MIR6838, AEBP1, ZMIZ2, IGFBP3, LINC03210, ZPBP, ENSG00000287521, IKZF1, LOC124901632, GRB10, ZNF713, ENSG00000249773, NIPSNAP2, ENSG00000227910, ENSG00000287588, KCTD7, ENSG00000284461, ENSG00000291153, PMS2P4, AUTS2, METTL27, LIMK1,
YWHAG, CACNA2D1, PCLO, DPY19L2P4, TFPI2, ENSG00000234695, CASD1, PON2, LOC107986822, BAIAP2L1, TMEM225B, ENSG00000184414, TRIP6, MIR6875, RELN, AC004917.1, IMMP2L, LSMEM1, CAV2-DT, ENSG00000235945, KCND2, ENSG00000226636, CADPS2, TMEM229A, AC006148.1,
GRM8, GARIN1B, AC084864.1, MEST, ENSG00000277269, RPS15AP23, AC083862.2, KLRG2, TBXAS1, HIPK2, DENND2A, ENSG00000285904, BRAF, TRBV12-2, TRBV5-5, TRBV12-5, TRBVB, ENSG00000176510, ZNF282, GIMAP7, ENSG00000213205, RHEB, ACTR3B, ENSG00000289146, LOC389602,
DYNC2I1, CLN8, KBTBD11-OT1, PRAG1, MFHAS1, MIR124-1HG, PSD3, SH2D4A, SLC39A14, EGR3, ENSG00000253125, PNMA2, CLU, FBXO16, NRG1, DUSP26, FGFR1, POMK, RNA5SP531, AC064807.2, PLAG1, BPNT2, AC022182.1, MTFR1, ENSG00000285655,
PPP1R42, C8orf34, C8orf34-AS1, NCOA2, MSC-AS1, MSC, RDH10-AS1, ELOC, CRISPLD1, PKIA, HEY1, ZFAND1, CHMP4C, CPNE3, C8orf88, LOC101926956, AC084346.1, RAD54B, ENSG00000253105, SDC2, FBXO43, ANKRD46, ENSG00000253395, LOC100419977, FZD6,
LOC105369147, ENSG00000253477, ENSG00000285982, AC021237.1, COL14A1, SNTB1, ENSG00000272502, HAS2, MYC, CASC11, GSDMC, PYCR3, IQANK1, SPATC1, LOC124902108, KANK1-AS1, GLIS3, ENSG00000228322, AL135786.2, MAHAC, AL354707.1, PTPRD-AS1, RN7SL98P, ENSG00000278754, BNC2-AS1,
CNTLN, NOP56P2, C9orf72, UBAP1, CCL27, TMEM8B, ENSG00000236816, ADGRF5P1, LINC01506, ENTREP1, CEMIP2, TMC1, RORB, GAS1, DAPK1, ENSG00000285907, LINC03062, AL355607.1, NFIL3, NINJ1, AL807757.2, SLC71A3P, TMOD1, NANS, SEC61B,
ALG2, ABCA1, AL359182.1, CT70, ENSG00000226825, SVEP1, PTGR1, FAM225B, ENSG00000237073, TEX48, MEGF9, PSMD5, CUTALP, GGTA1, WDR38, LMX1B, LMX1B-DT, PKN3, ENDOG, C9orf50, PRRX2, ENSG00000289933, LOC128092248, FIBCD1, AL358781.1,
CFAP77, OLFM1, NACC2, LINC01451, ENSG00000213212, ENSG00000148362, ENTPD8, MIR7114, CACNA1B, ENSG00000289620, ENSG00000169084, ZBED1, STS, PUDP, MIR4767, TBL1X, MID1, ENSG00000291314, MOSPD2, FANCB, SCML1, SCML2, SH3KBP1, ACOT9, KLHL15,
SRPX, LOC124905176, LINC03053, ENSG00000288856, FUNDC1, AC136489.1, CDK16, ARAF, ENSG00000289890, PORCN, PORCN-DT, TBC1D25, WDR13, SUV39H1, ENSG00000279155, KCND1, PLP2, AC232271.1, TSPYL2, IQSEC2, PHF8, TRO, AR, RNU4-81P, CITED1,
FTX, TSPAN6, ARMCX4, ARMCX3, ENSG00000228275, LOC100420247, GPRASP3, BEX4, TCEAL9, BEX3, PRPS1, NCBP2L, LOC101928335, ACSL4, ENSG00000289365, AMMECR1, PLS3, LONRF3, MEMO1P4, STAG2, APLN, STK26, PHF6, PABIR2, MIR505,
LDOC1, SPANXA2-OT1, TMEM185A, ENSG00000260081, CCNQ, SRPK3, TMEM187, SNORA70, SLC10A3, CMC4, BRCC3, MTCP1, NLGN4Y, TTTY14, AL645608.7, HES4, ENSG00000217801, MIR200A, TTLL10, RN7SL657P, LINC01770, VWA1, TMEM240, FNDC10, ENSG00000286989,
ENSG00000290854, GNB1-DT, AL139246.1, AL139246.4, AL365330.1, AL139823.1, HES3, HES2, ESPN, DNAJC11, ENSG00000228750, RNU1-8P, ENSG00000225126, ENSG00000232912, LOC124900441, GPR157, LINC02606, AL357140.4, RBP7, NPPA, ENSG00000275915, KAZN, FHAD1, EFHD2, LOC124903852,
CASP9, SPEN, SPEN-AS1, ENSG00000237276, ATP13A2, LINC02783, ARHGEF10L, KLHDC7A, AL137127.1, SLC66A1, AKR7A2, ENSG00000226664, LOC124903871, ENSG00000289402, FAM43B, NBPF3, RAP1GAP, LDLRAD2, RNU6-514P, RNU6-135P, HTR1D, CNR2, NCMAP, ENSG00000264443, SRRM1,
ENSG00000261349, FAM110D, CEP85, LIN28A, ZDHHC18, SFN, MAP3K6, LOC105376892, ENSG00000235912, AL445490.1, THEMIS2, DNAJC8, SESN2, SNORA44, RAB42, AL009181.1, AL357500.1, PTPRU, LINC01778, SDC3, FAM167B, HDAC1, TSSK3, FAM229A, ENSG00000254553,
ZBTB8B, FNDC5, HPCA, ENSG00000278966, RPL18AP4, TRIM62, ZNF362, CSMD2, C1orf94, TFAP2E, TEKT2, LOC100128093, FHL3, ENSG00000238063, RNA5SP44, BMP8A, SNORA55, HPCAL4, MFSD2A, EXO5, ENSG00000238287, CTPS1, SLFNL1, ENSG00000204060, HIVEP3,
ENSG00000287587, SLC2A1, SLC2A1-DT, TMEM125, PTPRF, ATP6V0B, ENSG00000285649, RNU5F-1, RPS8, SNORD46, AL592166.1, SNORD55, EIF2B3, UROD, ZSWIM5, PIK3R3, ENSG00000227857, ENSG00000291138, CYP4X1, ENSG00000290081, AL135960.1, FOXD2-AS1, ENSG00000290102, SLC25A6P3, GAPDHP51,
TUT4, GPX7, PCSK9, AL603840.1, AL136985.2, ENSG00000228121, AL592431.1, CYP2J2, L1TD1, LINC00466, FOXD3, FOXD3-AS1, MIR6068, ROR1, ROR1-AS1, NEGR1, ENSG00000224493, ST6GALNAC5, DNAJB4, AC103591.3, IFI44L, ENSG00000289881, AC092807.3, AC092807.2, CCN1,
CLCA1, SELENOF, LINC01140, GBP5, BRDT, ENSG00000226773, RPL5, DIPK1A, ENSG00000289544, LOC124905716, SLC44A3, SLC44A3-AS1, TLCD4, TLCD4-RWDD3, MIR2682, AC104453.1, LINC01776, AL445928.2, MIR7852, ENSG00000227832, ENSG00000228076, AL355310.3, LINC01397, C1orf162, TMIGD3,
ADORA3, LINC01356, ENSG00000224167, SLC16A1, ENSG00000226419, ENSG00000270780, RN7SL432P, ATP1A1, IGSF3, CD101, LOC105378933, AL139420.2, RNU1-75P, REG4, ENSG00000223804, ENSG00000290569, NBPF26, NOTCH2NLR, ENSG00000226067, ENSG00000281741, RNVU1-4, SRGAP2C, RUMY2, RNVU1-17, RNVU1-18,
NBPF20, PDZK1, MIR6736, AC243547.2, ENSG00000230832, ENSG00000180867, RNVU1-22, ENSG00000235988, RNVU1-1, RNVU1-2, MIR6077, ENSG00000206828, LINC00869, H2BC21, PLEKHO1, MIR6878, ADAMTSL4, MIR4257, TMOD4, CGN, TUFT1, AL365436.2, MIR554, SNX27, LCE3A,
PRR9, S100A5, AL513523.3, AL513523.4, MIR6737, CREB3L4, JTB, JTB-DT, NUP210L, SNORA58B, LOC124904806, AL162591.2, TDRD10, SHE, CHRNB2, LOC107985206, MIR4258, ENSG00000289103, EFNA4, EFNA4-EFNA3, HCN3, ENSG00000246203, ENSG00000234937, SCARNA4, MIR6738,
RAB25, MEX3A, AL139130.1, ENSG00000288835, HDGF, PRCC, PEAR1, LRRC71, ETV3L, ENSG00000286005, VDAC1P9, AL138899.1, AIM2, OR10J6P, DUSP23, VANGL2, CD84, ITLN1, PPOX, ENSG00000290115, ADAMTS4, AL831711.1, HSPA6, FCRLB, OLFML2B,
UAP1, HSD17B7, RGS4, RGS5-AS1, ENSG00000203307, FAM78B, RCSD1, AL031733.2, ADCY10, CCDC181, FASLG, KIAA0040, RALGPS2, ENSG00000234041, ENSG00000227141, CEP350, LHX4, ZNF648, AL355482.2, RNU7-13P, ENSG00000238061, GS1-204I12.4, ENSG00000236278, ENSG00000233410, EEF1A1P44,
LINC00862, AC104461.1, INAVA, TMEM9, LAD1, AC119427.1, ELF3, ENSG00000234678, AL691482.3, LGR6, ADORA1, ENSG00000234775, ENSG00000223505, KISS1, LINC00628, LRRN2, RNA5SP75, DSTYK, NUAK2, MIR135B, LEMD1-DT, BLACAT1, CDK18, SLC60A1, RNU6-418P,
NUCKS1, LOC124900428, RUMY1, SRGAP2, AC244034.2, IL19, ENSG00000203709, AL356275.1, HSD11B1, AL356310.1, NENF, LOC105372906, RPL31P13, LINC00538, AC011700.1, KCNK2, AL450990.1, ENSG00000223375, TGFB2, ENSG00000232480, LYPLAL1, LYPLAL1-DT, C1orf115, LINC01352, AL445423.1,
ENSG00000227925, LINC02257, AL513314.1, CAPN2, DEGS1, CNIH4, ENSG00000234476, AC092811.1, ENAH, ENSG00000289602, LOC102723834, AL591895.1, ENSG00000275406, LOC105373289, WNT9A, LOC101927401, MIR6742, ENSG00000215811, RHOU, LOC124904542, PGBD5, LOC124904544, C1orf198, ENSG00000223393, ENSG00000227934,
ENSG00000287450, LOC124904553, AL160408.2, IRF2BP2, AL160408.3, LINC01348, ENSG00000227962, LYST, AL359921.2, KMO, LINC02774, AL590483.1, AL451007.2, C1orf202, ENSG00000227953, AHCTF1, RNA5SP82, OR14I1, PGBD2, KLF6, ENSG00000288755, AC025822.2, ENSG00000287023, LOC105376380, LOC105376381,
ENSG00000242147, IL2RA, RPL32P23, RBM17, ENSG00000289934, ENSG00000278982, ENSG00000289239, GATA3-AS1, AL390294.1, GATA3, ECHDC3, ENSG00000289920, RNU6-1095P, BEND7, ENSG00000227175, FRMD4A, RPSAP7, CDNF, HSPA14, MSANTD7, ENSG00000237470, OLAH, ENSG00000228181, FAM171A1, ENSG00000234961,
ST8SIA6, MIR1915HG, SPAG6, AL356113.1, ENSG00000279029, GAD2, ODAD2, ENSG00000289386, AL590068.1, LOC105376479, LOC100505502, LOC124906892, LINC00838, ENSG00000271335, GJD4-AS1, ZNF33CP, RNU6ATAC11P, LINC02658, ENSG00000237590, ZFAND4, FRMPD2, MAPK8, C10orf71, ENSG00000236208, SGMS1,
DKK1, PRKG1-AS1, BICC1, ENSG00000289834, DNAJC12, MYPN, SNORD98, TSPAN15, ENSG00000235645, LRRC20, UNC5B-AS1, ENSG00000231471, AL731563.2, ENSG00000280238, C10orf55, ENSG00000233313, ZNF503-AS2, AC010997.3, ZNF503, ENSG00000278992, COX6CP15, RPS24, AL583852.1, PLAC9, LINC00857,
PRXL2A, NRG3, AL096706.1, LRIT1, OPN4, ENSG00000289258, RNU1-19P, ADIRF, AL157893.2, AL138767.3, ENSG00000275015, IFIT2, LOC124902477, IFIT5, AL391704.1, AL391704.2, LINC02653, ANKRD1, AL358613.2, CYP26A1, MYOF, FFAR4, AL365273.1, AL136181.1, TLL2,
SLC25A28, CYP2C23P, SEC31B, TLX1, TLX1NB, KCNIP2, ELOVL3, CUEDC2, C10orf95, ENSG00000272933, CNNM2, LOC107984265, INA, NEURL1, AL121929.3, AL360182.2, LOC105378482, ACSL5, TCF7L2, ENSG00000234393, MIR3663HG, MIR3663, ENSG00000223455, LINC02930, FGFR2,
MIR3941, HTRA1, ENSG00000285955, DMBT1, HMX3, HMX2, AL357127.1, ENSG00000288757, FAM53B-AS1, RPS27P18, ENSG00000234016, ADAM12, AL355537.1, PPP2R2D, STK32C, LRRC27, PWWP2B, LINC02870, ENSG00000232903, LINC01168, KNDC1, ADAM8, CALY, FUOM, PAOX,
ENSG00000254536, PGGHG, PKP3, RN7SL838P, EPS8L2, AP006621.4, AP2A2, MOB2, CTSD, ENSG00000230980, KCNQ1OT1, FAM86GP, ART5, RNU6-1143P, TRIM68, AC104389.5, ENSG00000255390, GVINP1, AC107884.2, RIC3, RIC3-DT, SNORA3A, SWAP70, ENSG00000254554, LOC124902629,
ENSG00000289919, USP47, MIR6124, LINC00958, PDE3B, CALCP, SOX6, PLEKHA7, ENSG00000290957, SAA2, RNA5SP333, SAA2-SAA4, SAA1, RNA5SP334, MRGPRX2, NELL1, ENSG00000255193, LGR4-AS1, BDNF, ENSG00000271332, LINC02742, ENSG00000254489, MPPED2, RCN1, WT1-AS,
WT1, PRRG4, KIAA1549L, ENSG00000284969, PDHX, APIP, ENSG00000289526, ENSG00000215380, SEC14L1P1, AC010768.2, TP53I11, LINC02685, CREB3L1, MDK, CHRM4, LOC124900314, SNORD67, LRP4, ARFGAP2, PACSIN3, PTPMT1, PTPRJ, MIR3161, FOLH1, OR5M10,
RN7SL605P, UBE2L6, MIR130AHG, YPEL4, OR6Q1, ENSG00000255331, MS4A6E, AP000777.2, ENSG00000256196, LOC105369329, AP003559.1, DAGLA, RPS2P37, AP003064.2, AP001363.2, AHNAK, AP001160.4, TEX54, RNU2-2, ENSG00000256847, RNU6-1306P, AP001453.2, CATSPERZ, RPS6KA4, AP005273.2,
ENSG00000289058, MAP4K2, NAALADL1, TM7SF2, AP003068.1, ENSG00000289231, ENSG00000290057, ENSG00000277599, MIR612, ENSG00000275948, ENSG00000290061, ENSG00000278217, MASCRNA, FAM89B, EHBP1L1, ENSG00000289339, SNX32, GAL3ST3, AP001107.6, CCS, CCDC87, TOP6BL, SSH3, ENSG00000231793, TBX10,
ALDH3B1, NDUFS8, GLTC1, AP002807.1, KMT5B, GAL, CPT1A, MRGPRF, MRGPRF-AS1, ENSG00000259854, LINC02953, CCND1, FGF19, KRTAP5-14P, ENSG00000238048, LINC01537, AP002761.4, ARHGEF17-AS1, ENSG00000256448, AP003717.1, ENSG00000256098, SPCS2, XRRA1, ENSG00000279117, AP001972.2,
AP001189.5, GAB2, NARS2, AP000893.2, LOC124902727, PRSS23, LOC101929104, ENSG00000249489, ENSG00000261645, AP003718.1, C11orf97, PIWIL4-AS1, ENSG00000270578, ENSG00000270689, MIR1260B, ENSG00000270868, MMP7, WTAPP1, MMP3, ELMOD1, RDX, LOC124902752, BTG4, HOATZ, AP002008.1,
C11orf52, BCO2, ANKK1, USP28, HTR3A, ENSG00000289230, LINC02703, TAGLN, SMIM35, JAML, BCL9L, MIR4492, ENSG00000254428, ENSG00000254909, HYOU1-AS1, MCAM, LOC124900316, RNF26, USP2-AS1, ENSG00000263873, NECTIN1, ENSG00000254854, SORL1, SORL1-AS1, MIR125B1,
LOC124902828, AP001970.1, OR10S1, OR8X1P, PANX3, ENSG00000255045, VSIG2, AP003501.1, ROBO4, ENSG00000255027, ST3GAL4, GSEC, LOC101929538, KCNJ1, TP53AIP1, ENSG00000287426, ENSG00000289223, NFRKB, ST14, ADAMTS15, AP003486.1, ENSG00000237612, ACAD8, THYN1, GLB1L3,
B3GAT1-DT, LINC02714, B4GALNT3, ENSG00000289832, AC005344.1, AC005293.1, ENSG00000255669, FKBP4, AC005865.2, ENSG00000291189, ENSG00000250770, RNU6-174P, CCND2, ENSG00000285901, AC005906.3, CD27, ENSG00000276718, ENSG00000269968, RN7SL380P, GPR162, CDCA3, U47924.1, RPS20P29, RPS20P28, ENSG00000284697,
ENSG00000256552, CD69, CLEC2B, CLEC9A, ENSG00000256803, CLEC7A, KLRC1, BCL2L14, GPR19, GPRC5A, GPRC5D-AS1, HEBP1, HTR7P1, AC023790.2, RNU6-491P, ENSG00000214772, LMO3, PDE3A, ENSG00000256879, ST8SIA1, ETNK1, ETNK1-DT, KRAS, BHLHE41, AC022509.3,
MED21, PTHLH, AC012150.1, AC012150.2, ENSG00000226472, ENSG00000290531, FLJ13224, LINC02387, KIF21A, AC012038.2, DBX2, ENSG00000257319, LOC100419293, VDR, AC121338.2, SNORA2C, MIR1291, ADCY6-DT, TUBA1B, TROAP, KCNH3, AC020612.4, AQP6, ASIC1, LIMA1,
ENSG00000271018, CSRNP2, CELA1, SLC4A8-AS1, ACVR1B, AC025259.1, ENSG00000258120, ENSG00000257343, BTBD10P1, CALCOCO1, HOXC13-AS, HOTAIR, ENSG00000273049, HOXC-AS2, HOXC5, HOXC4, LINC02381, ITGA5, TMT1B, ENSG00000257390, MMP19, AC025162.1, SUOX, SPRYD4, NXPH4,
COXFA4L2, DTX3, LINC03235, ENSG00000257668, LRIG3, PPM1H, AVPR1A, ENSG00000279444, AC020611.2, AC025576.1, ENSG00000255866, RPSAP52, CAND1, AC078777.1, ENSG00000251301, AC025575.1, FAABTP, RAB21, TRHDE, CAPS2, GLIPR1L1, AC121761.2, PHLDA1-AS1, RPL7AP9, AC107032.3,
ZDHHC17, MYF6, MIR618, LIN7A, ENSG00000258375, METTL25, CCDC59, LRRIQ1, TSPAN19, RASSF9, ATP2B1, ATP2B1-AS1, AC126178.1, LINC02392, NUDT4, ENSG00000257252, ENSG00000258271, USP44, PGAM1P5, NTN4, RN7SL88P, ENSG00000289949, ENSG00000287454, CFAP54, RMST,
RNU4-41P, SLC25A3, BLTP3B, BLTP3B-DT, ANO4, RPL9P24, PMCH, ENSG00000281344, PAH, ASCL1, AC089983.2, SLC41A2, C12orf75-AS1, AC079174.1, CKAP4, RFX4, MTERF2, ENSG00000258072, ISCU, MIR4496, AC087893.2, DAO, AC007637.1, AC007570.1, TRPV4,
MIR4497, ANKRD13A, ENSG00000280426, TCTN1, VHRT, PHETA1, LINC02356, ENSG00000257767, RASAL1, ENSG00000257935, AC009731.1, TBX3-AS1, AC012157.2, MIR620, AC073864.1, AC084291.1, PEBP1, HSPB8-AS1, TMEM233, AC002563.1, RNU4-2, ENSG00000239881, TRIAP1, GATC, UNC119B,
AC069234.1, HNF1A-AS1, AC069209.1, AC069209.2, AC084018.2, SETD1B, B3GNT4, ENSG00000257097, ZCCHC8, AC127002.2, PITPNM2, MPHOSPH9, MTRFR, RILPL1, DNAH10, AC068790.6, ENSG00000178882, ENSG00000255965, ENSG00000280354, NCOR2, ENSG00000278973, ENSG00000256128, ENSG00000256292, AC063926.1, RNA5SP378,
NOC4L, DDX51, AC138466.3, ENSG00000280150, LRCOL1, RNU6-327P, ZMYM5, AL355001.2, LINC01072, ENSG00000279135, SKA3, MRPL57, LINC00540, ATP12A, ENSG00000231417, ENSG00000180803, WASF3, ENSG00000223782, ENSG00000230641, SLC7A1, ENSG00000279499, MEDAG, KL, AL139383.1, DCLK1,
SPART-AS1, SPART, FREM2, LOC124903255, AZU1P1, ENSG00000237263, EPSTI1, ENSG00000237361, TSC22D1-AS1, GTF2F2, SNORA31B, SIAH3, RN7SL288P, LRRC63, RUBCNL, SUCLA2-AS1, AL161421.1, MLNR, RCBTB1, CKAP2, CKAP2-DT, PCDH17, MIR548X2, ENSG00000223880, ENSG00000178734,
POU4F1, SLITRK1, LINC00391, SOX21, SOX21-AS1, CLDN10-AS1, AL442067.1, GPR183, HMGB3P4, ENSG00000290577, AL137139.2, LINC00554, NALCN-AS1, AL138689.2, EFNB2, ENSG00000227248, NALF1, TNFSF13B, AL162497.1, ENSG00000279965, ENSG00000279237, RAB20, ARHGEF7-AS2, SOX1, ENSG00000235280,
ENSG00000289354, AL356740.3, GRTP1, GRK1, ENSG00000233695, GAS6, GAS6-DT, PARP2, RPPH1, PIP4P1, ENSG00000258863, RPS26P9, RNASE1, SNORD9, ENSG00000258870, TRAV8-3, ENSG00000256379, TRAV41, TRAJ29, TRAJ12, TRAJ11, TRAJ10, TRAC, SLC7A7, ENSG00000280129,
C14orf93, FITM1, PSME1, MDP1, ENSG00000260669, DHRS1, NOP9, ADCY4, LOC124903413, CTSG, ENSG00000287142, COCH, NUBPL, ENSG00000257155, AL352984.1, CFL2, INSM2, MBIP, AL132857.1, PAX9, MIPOL1, ENSG00000289903, SSTR1, LRFN5, ENSG00000258568,
RN7SKP193, ENSG00000288855, ENSG00000261208, PTGER2, ENSG00000289424, ENSG00000271075, CGRRF1, ENSG00000285774, RPSAP13, OTX2, DACT1, GPR135, RTN1, LRRC9, AL133299.1, SIX4, PRKCH-AS1, ENSG00000258989, LINC03033, LINC01303, AKAP5, MIR4706, MIR4708, AL359232.1, ARG2,
ACTN1-DT, PLEKHD1, AL157996.2, LOC646548, AC004817.2, LOC124903342, MIR7843, AC004828.2, PAPLN, AC005280.1, LINC02274, VRTN, ENSG00000258425, LTBP2, AF111167.1, ENSG00000289340, RNA5SP387, AC008050.1, AF111169.3, ENSG00000288762, LINC01629, AC007686.4, AC007375.3, ZDHHC22, ISM2,
STON2, FLRT2, ENSG00000259096, HISLA, AL162171.1, FOXN3-AS1, RN7SKP107, KCNK13, AL135818.2, CCDC88C-DT, ENSG00000258446, LOC124903436, TC2N, ATXN3, AL133240.1, PRIMA1, ASB2, OTUB2, IFI27L2, SERPINA6, SERPINA1, ENSG00000289541, SERPINA5, MIR3173, SYNE3,
TUNAR, AL158800.1, ENSG00000258511, ENSG00000235785, AL132711.1, ENSG00000275134, SNORD114-13, SNORD114-12, ENSG00000225746, MIR544A, MIR889, DYNC1H1, WDR20, MIR4309, ENSG00000289862, AL132801.1, TRAF3, AMN, CDC42BPB, ENSG00000289207, ENSG00000288610, ZFYVE21, PPP1R13B, PPP1R13B-DT, VESTAR,
CDCA4, ENSG00000279495, MTA1, MTA1-DT, IGHV7-4-1, IGHV3-64D, IGHV1-24, IGHV3-38, IGHV3-53, IGHV3-66, IGHV2-70, IGHV3-79, IGHV4-80, IGHV7-81, ENSG00000259337, AC023310.4, MAGEL2, NDN, SNORD116-1, ENSG00000224078, SNORD116-5, SNORD116-18, SNORD116-19, LINC02346, ENSG00000271616,
ENSG00000291258, APBA2, ENSG00000259300, LCIIAR, CHRM5, KATNBL1, GOLGA8A, ENSG00000288808, ENSG00000276107, ENSG00000278621, BMF, ENSG00000137843, PAK6-AS1, ENSG00000279409, ANKRD63, CCDC9B, BAHD1, OIP5, NUSAP1, ENSG00000259838, CAPN3, STARD9, SORD, DUOXA1, COXFA4L3,
ENSG00000259354, AC009558.1, LOC124900354, ENSG00000287439, ATP8B4, SLC27A2, TIPE3, AC023906.3, ONECUT1, LOC101928499, TEX9, MNS1, LINC00926, CGNL1, RPS13P7, LIPC, ENSG00000259353, ENSG00000259738, MIR2116, FAM81A, AC092755.1, AC092079.2, ENSG00000240163, ENSG00000259513, LOC107984784,
CA12, HERC1, MIR422A, ZNF609, RBPMS2, ANKDD1A, AC103691.2, AC013553.4, IGDCC3, ENSG00000259924, DIS3L, DIS3L-AS1, SMAD6, AC013564.1, SMASR, C15orf61, IQCH-AS1, AC009292.2, PIAS1, MIR4312, ANP32A, ENSG00000259215, ENSG00000235420, THSD4, CT62,
CELF6, ENSG00000273025, NEO1, CD276, LOXL1, STRA6, ENSG00000277718, LOC124900366, AC012435.3, CYP1A1, ENSG00000260235, ISL2, SCAPER, TSPAN3, AC104758.2, MINAR1, CTXND1, ARNT2, ARNT2-DT, AC023302.1, ABHD17C, CEMIP, LOC128071545, CPEB1, CPEB1-AS1,
SH3GL3, ENSG00000286505, MIR7-2, MIR3529, ENSG00000259699, MIR9-3HG, RHCG, MESP2, ENSG00000259273, AC124248.2, LOC105370969, ENSG00000258542, ENSG00000258476, MCTP2, RPL26P5, ENSG00000280304, LETR1, ENSG00000285700, AC012409.4, MIR1469, SCDAL, ENSG00000259275, AC087477.5, ENSG00000291301, ARRDC4,
FAM169BP, AC118658.1, SYNM, ENSG00000259475, AC015660.5, ALDH1A3, LOC124903567, ENSG00000290038, RAB11FIP3, RHBDL1, HAGHL, RPUSD1, CHTF18, AC120498.6, BAIAP3, CLCN7, ENSG00000278987, NME3, MEIOB, SNORA10, RAB26, TEDC2-AS1, MIR3178, PRSS22, AC003965.2,
AC004233.1, ENSG00000289281, RNU1-22P, OR1F2P, MEFV, AC006111.3, CREBBP, TRIDDENT, TFAP4, VASN, CDIP1, AC023830.3, NUDT16L1, ENSG00000266994, ROGDI, PPL, C16orf89, EEF2KMT, METTL22, ENSG00000260350, AC087190.2, DEXI, SNN, SHISA9, ABCC1,
NOMO3, XYLT1, ARL6IP1, ENSG00000260342, TMC5, GDE1, ENSG00000263237, ENSG00000258186, SMG1P1, RRN3P3, ENSG00000291060, HS3ST2, LOC107984851, SCNN1G, GGA2, PLK1, LOC100421173, AC145285.6, ENSG00000291188, SLC7A5P1, ENSG00000288632, PRRT2, ENSG00000280893, ENSG00000281348, SMG1P5
